Organism: Candida tropicalis MYA-3404
Source: Gene Ontology annotations
Aspect: biological process
Evidence codes: IEA electronic annotation

Genes annotated directly (1):
- GCV3 (glycine decarboxylase subunit H): acts upstream of or within, IEA

GO term: glycine decarboxylation via glycine cleavage system
The chemical reactions and pathways resulting in the breakdown of glycine by oxidative cleavage to carbon dioxide, ammonia, and a methylene group, mediated by enzymes of the glycine cleavage complex.
Identifier: GO:0019464
Parent terms: is a glycine catabolic process
